Organism: Pseudomonas aeruginosa PAO1
Source: Gene Ontology annotations
Aspect: molecular function
Evidence codes: EXP inferred from experiment; IEA electronic annotation

Genes annotated directly (2):
- exoS (exoenzyme S): enables, EXP PMID:15252013; EXP PMID:9516428; IEA
- exoT (exoenzyme T): enables, EXP PMID:11298647; EXP PMID:12807879; IEA

GO term: NAD+-protein-arginine ADP-ribosyltransferase activity
Catalysis of the reaction: L-arginyl-[protein] + NAD+ = H+ + (ADP-D-ribosyl)-L-arginyl-[protein] + nicotinamide.
Identifier: GO:0106274
Synonyms: NAD(+):L-arginine ADP-D-ribosyltransferase activity; NAD(P)(+)--arginine ADP-ribosyltransferase activity; NAD(P)+:L-arginine ADP-D-ribosyltransferase activity; peptidyl-arginine ADP-ribosylation activity; protein-arginine ADP-ribosyltransferase activity
Parent terms: is a NAD+-protein mono-ADP-ribosyltransferase activity
